Organism: Homo sapiens
Source: Harmonizome dataset GeneRIF Biological Term Annotations
Set type: biological term
Association: gene-biological term associations from literature-supported statements describing functions of genes
Measurement: association by literature curation

Genes (189):
FADS1, CELSR2, HMOX1, PON3, NUMB, PIP4P1, BAX, LDLRAP1, DAB2, UCP3, ALOX15, HSPB1, GPER1, LRP6, CREM, TGFB1, PPARG, PTX3, UCP1, VLDLR, AGER, PRKCD, RETN, F8, SORL1,
FADS2, PSRC1, NPC2, SHC1, MAPK8, TCN2, CAV1, CXCR4, ITGB5, APOC3, APOA4, MYLIP, PPARD, PPARA, ANXA5, REL, CXCL6, HIF1A, PZP, CXCL8, PNPLA3, CCL2, SREBF1, TLR4, CXCL5,
NDRG1, ACE, HLA-DRB1, APOH, ESR1, PLAU, PCSK9, NPC1, CD14, ABCB1, MTOR, C1QC, PON1, PLA2G2A, NPC1L1, PTPN6, TRPM8, DDAH1, TIMP3, CHFR, SLCO1B1, PLA2G5, HBA1, PLA2G10, MDK,
SELENOS, EDN1, APOF, EDNRA, BGN, VCAM1, MBL2, AKT1, USF1, IL6, LDLR, PLAT, ELOVL5, SNX17, TP53, CXCL1, PTK2, INS, CRP, CETP, F11, IFNL3, MSR1, IAPP, KLF2,
PIK3R1, CYP7A1, CTSH, SORT1, PTPN11, MMP1, TBXA2R, PRKCB, LPL, UCP2, MAPK3, NPY, CLU, A2M, APOC2, LIPG, ADAM17, ECE1, APOA5, NFE2L2, PLG, SERPINE1, NR1H3, LPA, SOD1,
CREB1, FABP2, NOS3, MPO, APOC1, CHI3L1, NAMPT, TNF, MMP14, APOA1, PLAUR, APOM, HNP1, IFNB1, APOE, SCARB1, SOD2, NOS2, MTTP, AR, LRP8, LIPC, SCG3, RBP4, ABCA1,
TF, MMP9, SELE, PPARGC1A, SP1, MAPK14, KCNA3, LEP, PLA2G4A, PLIN2, AGTR1, CXCL12, VPS4A, LRP1, ITGA5, COL18A1, PLA2G7, HSPD1, ADIPOQ, SOD3, ADRB3, PTGS2, EGR1, APP, CD36,
APOA2, APOB, CHMP2B, ICAM1, VEGFA, LCAT, PTPN1, OLR1, FCGR2A, HMGCR, MAPK1, PCYOX1, CD40LG, CXCL16

Set: ldl
